GO term: L-idonate 5-dehydrogenase [NAD(P)+] activity
Species: Escherichia coli K-12
Database: Gene Ontology annotations
Description: Catalysis of the reaction: L-idonate + NAD(P)+ = 5-dehydrogluconate + NAD(P)H + H+.
Identifier: GO:0050572
Parent terms: is a oxidoreductase activity, acting on the CH-OH group of donors, NAD or NADP as acceptor
Child terms with annotated genes: L-idonate 5-dehydrogenase (NAD+) activity (1)
Aspect: molecular function
Evidence codes: IBA biological aspect of ancestor; IDA direct assay; IEA electronic annotation

Genes annotated directly (1):
- idnD (L-idonate 5-dehydrogenase): enables, IDA PMID:9658018; IEA; IBA
